Transcription factor: Hoxa4 (homeobox A4)
Organism: Mus musculus
Source: TFLink, small-scale evidence

Targets (2):
- Hoxa4 (homeobox A4): inferred by curator [TRED]; PMID 17202159
- Th (tyrosine hydroxylase): inferred by curator [TRED, TRRUST]; PMID 17202159, 12670698, 29087512
